Organism: Drosophila melanogaster
Source: GTRD 18.06
Method: at least one ChIP-seq meta-cluster of the factor in the promoter, -1000 to +100 bp from the transcription start site

Bound genes (59):
aay, Act5C, Alg3, amon, asRNA:CR46005, bbg, bgcn, bves, CG12194, CG14100, CG14965, CG1635, CG17726, CG32767, CG5611, CG8079, CG9004, CHMP2B, cpo, dnc, eEF1gamma, eIF2Bbeta, elav, for, Gapdh2,
Hsp27, Hsp83, InR, jp, l(1)G0320, lncRNA:CR31044, lncRNA:CR31840, lncRNA:CR42794, lncRNA:CR44810, lncRNA:CR44966, lncRNA:CR45668, Mad, MFS10, MFS18, mRpL23, mRpL41, Mtl, Nup37, PAN3, ph-p, Ptpmeg2, RasGAP1, RluA-1, RpL22, RpS10b,
RpS27, RpS28b, sp3, Src64B, Stt3A, tank, Tcs5, TRAM, Ugalt

Factor: TFAM (mitochondrial transcription factor A)
